Set: signal
Species: Homo sapiens
Database: Harmonizome dataset GeneRIF Biological Term Annotations
Set type: biological term
Association: gene-biological term associations from literature-supported statements describing functions of genes
Measurement: association by literature curation

Genes (1643):
NR2F2, SRPRB, ACVR1B, IGFBP5, DLC1, RPS6KA3, HTR2C, AHCY, SH2D1A, KLK14, NHERF1, B2M, POMC, ROR2, XIAP, CSF3, SLURP1, GGT2P, GLRX2, EGR1, ELK1, NLRC5, NFATC1, KNG1, PTGER2,
EPO, MIR491, ASPH, UBC, TRPV1, F2RL3, ACTR3, LARP1, CXCR1, ALDH5A1, CREG1, BCL2, MTOR, SAR1A, ADI1, FH, RHEB, ARRB1, LGALS8, MC1R, CD244, GAST, TNFRSF1A, FGFR3, GDF6,
AMBN, PDPK1, TOB1, UBR5, CCL5, SLC7A8, F2R, PRKAB1, MIR34A, MEN1, FOXP3, GNL3, SLC30A5, H2AX, CUL5, COL2A1, SDC2, SFRP2, TLR1, GP6, COPS5, PRAF2, TNFRSF11B, SLC13A2, WAS,
ARL6IP5, TRAF6, SPAG9, ERG, SOCS7, CTNND1, IL17A, PIK3R1, TNF, TLR2, IL19, WAPL, WNT1, TSLP, PDPN, RBPJ, CCR5, PARD6A, UCN, KPNA1, TARDBP, SQSTM1, NEDD4L, MAP2K1, STAT1,
HK1, DTNA, KCNJ1, NUCLEOLIN, MS4A1, UCHL1, EPAS1, KLF6, PNOC, MARK2, TLR9, FAS, IFNG, MAGI1, TSHR, MMP7, PYY, TGFBR3, DDR1, S1PR4, SHB, GPC4, NOSTRIN, ASGR1, SMARCD3,
KCNH2, FADD, MAP2K4, CSTF2T, HSPD1, PDE8A, F10, DOCK1, IRS1, NOS2, TLR6, GLP1R, SERPINB2, IL7, PTCH1, PTAFR, LYN, YTHDF2, LAT, MIR219A2, CEMIP, LCT, CAPN1, SLC9A1, TYMP,
KLK3, SLC35A3, PRPF8, TBK1, PLK2, HDAC2, SDCBP, BACH1, ARHGEF7, ENDOG, HSPE1, GFRA4, SIRPA, MSH2, DUSP6, AKAP5, GALR1, NISCH, TMEM8B, HSPA1A, CD40, LIF, GNAO1, ZMYND11, POU5F1,
CENPU, BLTP2, EZH2, UBE3A, NRAS, C16orf89, STK3, APOB, PLCG1, SPRY1, TGM1, CRABP2, NOTCH1, MAP2K7, ADAM17, ITGB1BP1, AKT1S1, YES1, PTGFR, SIM1, MLXIPL, PTK2B, PTH, SP1, BRD2,
NCAM1, TLR8, CDK6, MPDZ, MSH5, AGT, HSPB1, CD9, CLN3, STT3B, KDR, ZAP70, CCL28, CARTPT, ANKS1B, SMAD2, COL1A1, RAC2, SARS1, INHBB, XRN2, RASD1, HCN1, EREG, GNRH1,
SYK, CD3E, PCLAF, JUP, KRAS, TWIST1, PTGER1, RHBG, FANCE, LGALS3, RB1, TRAF7, LDLRAP1, SELL, ASPN, GDF7, PER1, CNR2, PLD1, IGF2, SLC39A1, NUP107, MAPK8IP1, HMOX1, MIF,
ZNF33A, SLC1A1, CSE1L, CLEC2D, RIPK2, IGF2R, APBA3, PTPN12, CRP, TCF7L2, BRAP, STK11, FGFR1, GSK3A, PTPN11, STAT6, TGFB2, SOX1, RARG, GOLPH3, NCK2, C5AR1, HMGN2, EDNRA, PPARA,
TNFRSF9, PCNA, LIN28A, EIF4G1, TNFSF10, RASSF1, ASF1A, SHH, NR4A1, APP, ADIPOQ, CDH2, HTRA1, FANCC, HIF1A, CCN3, MSN, THBS1, HSP90AA1, TBX1, MIR122, ICAM1, AVPR2, AKAP13, XPO1,
IL22, PITRM1, FSTL1, TP73, TICAM2, HDAC3, KRT8, CYP2A13, CD36, IL18RAP, NELFCD, ARHGEF12, GSTP1, GDF11, IL2RB, CCR7, CHRNA2, TNFSF4, CIAPIN1, NGB, CNPY4, KRT19, CD81, PKD1, KPNA5,
BAX, CD70, SNAI2, PTN, GATA4, FANCA, RHOA, ANK3, APLNR, SLC3A2, SLIT2, SRP72, BDNF, PEX7, IGFBP3, HGF, GSN, GRB14, MAP3K5, BCL2L11, AGTR2, EIF4E, RET, GHR, ITK,
SMAD4, SNCAIP, IL6ST, GABPA, PTPN22, DLG1, NR3C1, ACKR3, PLCG2, S100A2, JAK3, CNP, CD83, SELE, RYR1, EIF2AK2, KCNK3, MAPK12, CXCL12, PARD3, MERTK, SH3GL2, LYZ, ALPL, CSK,
LY96, TLR7, SLC23A1, COMP, HGS, STAT5B, BAK1, AQP2, NRG1, CPSF1, PRKCQ, MRE11, SCO1, CRH, CD38, SARM1, KCNMB4, HM13, PTPN13, ETV6, FGF23, CXCR2, MIR19A, NCF1C, MUC5AC,
GNB3, IL2RG, CDKN1A, CTSB, ZFHX3, MUC1, HSPA4, LILRA4, NLRP3, LGALS9, TMSB4X, TRPV4, NFKB1, CDKN1B, SOX2, CAMLG, PRKCA, CALR, EWSR1, EDNRB, FAF1, IL12A, CACNA1G, IRF8, STAB2,
NEK6, MST1R, CCL3L1, RPSA, HRH4, HLA-DRB1, MX1, ITGA5, CCN1, CRHR1, ASIP, CCR4, ZBTB4, SMAD7, IL27, GORAB, PDE5A, MIR326, ITGB2, VSTM1, WNK4, FCGR3A, EHD4, FASLG, ATR,
CDC73, GRIK1, TCF7L1, YWHAQ, IFNL1, CD22, PRKG2, NRXN3, TLR4, KLF4, CXCR5, NEO1, CD3G, NPY, CARM1, IGF1R, NIPAL4, SUN2, CERKL, PLCB2, CD80, SLC9A5, MFN1, STC1, IL4R,
KLRD1, CCL20, PRL, AIF1, IL18R1, PIAS3, MAP3K1, TIRAP, FKBP5, NDUFA13, PA2G4, DRD2, SPPL2B, LEP, MAPK8IP3, SHC3, LCN2, ARHGAP20, PXN, NUP214, NKX2-1, ABCB1, IL10, MRAP, KAZN,
ZNF580, SMURF1, AR, FZD5, APLN, PRLR, PYCARD, MAP2K2, ITGB1, MKNK1, GNA14, PLSCR1, CYP19A1, MSLN, ACER2, GLRX, VEGFA, PLTP, PTBP1, AJAP1, CCR2, BLNK, PKNOX2, WNT3A, PTPRC,
RAG1, MUC17, PNPLA2, ITM2B, MAP3K15, PIK3C3, GRK5, BIRC3, PEBP1, NR2C2, BECN1, ARNT, ELAVL1, TNPO3, TERF2IP, GSPT1, AADAT, NCOA2, SP3, TNFRSF8, CASP3, RAG2, PTH1R, TRPC4, SEMA3A,
DNMT1, TNNC1, HTRA2, DRD3, BCLAF1, CTLA4, NCF4, FBN1, TRIP10, SRPK1, TRIM24, EPHA2, CDC42BPA, F2, RNMT, CTNNAL1, ALAS1, RPS19, MAP3K20, ITGA2, GATA3, PIAS2, IL5, TTK, CD40LG,
KLF5, ATP6V0A2, BCR, GNA15, NUCB1, NCOA3, CDC25A, DOK2, STAT4, ADAM10, SV2A, CD74, JUN, CMIP, RBM38, IL21, LUM, ACOT11, PRKCZ, DDX41, GLUD2, CUL1, TSPY1, IGK, PLAUR,
GCM1, F2RL2, TRPC1, HAX1, AGRN, SIGLEC1, BTLA, NFE2L1, TACR1, BCL2L1, TNFSF14, DKK4, GRP, AGRP, IL21R, GJA3, FCGR2A, TBX5, SIM2, CYP7B1, CAPN2, TRIM27, CLTC, KLRC1, CALCA,
ENHO, HDAC1, BDKRB1, MAP3K14, FURIN, NR1H4, TUT4, CCNB1, HERC2, RUNX2, FCN1, AKT3, KCNK12, CSNK1A1, MAGEA2, TRPC6, MUC16, TP53, LGMN, RNF169, PIK3CG, FGF2, CD300C, CHRNA4, PRMT5,
DAZAP2, LMO3, HAMP, IRS2, RASSF5, IRF4, TNFSF13, MYG1, JAG1, NPY1R, ASF1B, BCHE, UXT, PCDH11Y, EGFR, RPS27, WIF1, HDAC4, LANCL2, ADORA1, PARP14, MIR124-1, CTNNB1, DLG4, ADORA3,
NEDD4, SNX9, SRF, AQP1, NPAT, PDGFA, IFIH1, CXCL10, TRIM41, PRKCD, NR5A1, CXCL1, RELA, DRAP1, COIL, PLK1, REN, ID1, GDF5, LYST, EGLN2, IL10RA, KCNA3, KPNB1, TPH2,
TBXA2R, COX4I2, CCL27, CDH1, DHH, TIMM8A, GFER, LPAR1, COL5A1, SIRT2, MYCN, SLCO1B1, GJC1, UBE2I, NPPC, PICALM, FOXC2, INS, GSTK1, PSMB5, PSIP1, EGLN1, RXFP2, CD200R1, F2RL1,
MPPE1, FYN, SNAI1, ADGRB1, NEUROD1, PDGFB, TNNI3, RGS21, NPM1, GAS6, GADD45B, PPARD, CD44, TRIM45, IL7R, IL2RA, JAK2, TCF7, PTPN1, IFI16, APEX1, STAT3, AGA, PLA2G7, CYP11B2,
CCDC88A, RIGI, MIR138-1, IL23A, IL17F, FANCL, DIP2A, CDK4, WASL, PI4K2A, CYLD, LTBR, EGLN3, RLN3, IGFBP2, AMELX, LRP5, APOM, GAPDH, MIR1228, PTK2, CREB3L4, FKTN, RETN, MAP2K3,
ITPRID2, ERBB2, RSF1, EP300, ANXA1, CREB1, MYC, AGAP2, HLA-G, KLB, WT1, FKBP1A, ARF1, DAP3, KHDRBS1, APC, ITGA3, FCER1G, TNFSF8, KCNJ3, SKAP1, HBG2, PDGFC, NOX4, GNAS,
TOP1, SIRT1, SLC4A2, TP53I3, HLA-E, ITGB4, PF4, MAP3K7, NGF, AKT1, MACC1, SAA1, CERK, GTSE1, NRP1, AURKB, MIR146B, LGALS3BP, PLCE1, KCNIP3, ESR2, NDUFAF1, RALA, NTRK1, CCL19,
TSG101, AVEN, DR1, TAF15, INHBA, BMPR2, CXCL8, PTGS2, INSR, RGS3, MET, ZFPM1, NUDT1, ANTXR1, PDCD4, ECT2, ANXA2, FSTL3, CDCP1, NOX3, MAZ, DOCK3, EGF, MAPK3, SPP1,
GABBR2, UGT1A1, LAIR1, BUB1B, PLAG1, SUMF2, PDE3A, ITGB3, MCL1, NUDT6, SOCS3, TNFSF13B, FAT4, GDA, RAD50, MAPK14, ECSIT, ATM, SPARC, ARRB2, PRKD1, ARHGAP22, YBX1, CFC1, P2RY2,
FFAR2, SLC5A5, IFNGR1, PIK3R2, TIMP1, SPG11, PARP1, SMPD1, TXN, DNTT, PSEN2, TNFRSF11A, DDX28, NFAT5, SCIMP, SCG3, EPOR, C1QTNF1, DUX4L1, PNMA3, ECE1, GDF15, BIRC2, UMOD, SLC12A2,
USP15, MAP3K4, SERPINB5, CDKN2A, MDK, RAD21, TJP1, RACK1, PTP4A3, LHCGR, TNFRSF1B, SEC22A, IGSF1, NOS1, PHLPP1, PASK, DMD, AICDA, EVC2, CAV1, TNFRSF18, P2RX3, OLR1, NOAZFP, GSK3B,
MIR155, PRKAR2A, PANK2, HTR2A, CRY2, LNX1, RAB5A, DRD1, NTRK3, CDC42, ANPEP, TSC1, NUP98, MEF2A, KCNMA1, KPNA2, FGF21, CHEK2, STAT2, CMKLR1, WDR26, TSC22D3, CD248, MAPT, YAP1,
VCAN, RANBP9, NR1D1, MITF, CDC37, PPP1CB, ZIC3, ATP1A1, IFNA1, SOD2, RXFP1, IL13, CHAT, KIT, IKZF1, IL31RA, TNFRSF10B, MAPK13, PRKACG, ACVR2A, ZBTB1, FOSB, CAMK2D, TERF1, COL11A2,
APBB1IP, NFKB2, STAT5A, OPRM1, IFIT3, IL26, PAK2, ADRB1, BSG, MAF, NXF1, LRRK2, IL17RD, PGRMC1, SOSTDC1, TRIM8, DVL3, RTN1, SLCO1B3, SERPINA3, CD59, AP2M1, G3BP1, CD247, CDC20,
JAK1, STUB1, ENKUR, ABCB9, IL22RA1, HNRNPK, IL20RA, NOD2, PECAM1, CCNA2, STK26, TERT, PAX3, TXNIP, CSF3R, BMP2, CHRNA7, CD69, CD86, MSH6, NFE2L2, CRK, TAC1, CD160, ADAM15,
CISH, MIR21, DRD5, F7, KSR1, ROCK1, MUSK, BTF3, FGL2, MAPK1, AMH, RXFP3, TRIM22, HUWE1, PRKD2, CBLB, NPC1, LRP1, ACAT1, TRB, MGAT5, GSPT2, CCL23, BCAR1, TNFRSF12A,
BIRC7, EEF1A1, FCER1A, HPSE, GRB7, CASR, ADRB2, NOX1, RAMAC, PTX3, NOD1, DEFB4A, GJA1, FGF19, CRHR2, IL17RA, NOTCH3, MTARC1, TRAF3, LGALS4, SFRP5, NELL1, APPL2, S100A11, ABCA4,
CASP8, IRF3, DLL4, GLI1, MMP14, RARA, NAMPT, CD28, WNT5A, PRRG2, TNPO1, SDC4, SIGLEC15, PLCD4, CCN2, TEK, MME, CSNK2B, C5, TAGLN3, PPIB, USO1, GRIA1, CCL7, IL20,
TNFSF9, GJA5, SMO, PLD2, PINK1, IL6R, SFTPC, ADAMTS10, ID3, ATP7A, ANGPT1, MC2R, GABPB1, BIRC5, STING1, GON4L, DEK, SERPINE1, FLT3, BCCIP, PTPN2, AQP10, HOXB13, KIR2DL4, E2F1,
TRH, TLR3, SLC22A6, CNR1, HTR3B, TGFA, MC4R, GRB2, ELF3, RAF1, CHRNB2, RASA4, SMAD1, NMD3, PTHLH, P2RY12, CENPI, CSNK1E, LAMA2, APPL1, SMN1, HNRNPC, XBP1, HMMR, FUS,
PTPRM, CDH13, WHRN, MAP2K6, RAD18, PPARGC1A, RGS16, RUNX1, FOXL2, SLC16A1, TPH1, AREG, OSM, DIAPH1, NOS3, TRHR, CSF1R, LRP12, IL9R, NTRK2, RIPK1, THPO, SET, MIRLET7A1, CAV3,
HTT, IRAK4, GJB1, CCND1, NR1I3, CSNK1D, DUT, BMP4, MADD, TNFRSF10A, STAMBPL1, DRD4, SMARCA4, PRKCE, EOLA1, PEX19, CXCR3, GCG, PRNP, FLT4, MTNR1A, UTS2, BRCA1, SH3KBP1, CFTR,
LEFTY2, SLC11A2, SORBS3, POM121, EDEM1, MIR148A, CGA, NFKBIZ, ITGAL, DELE1, TAB2, DCBLD2, ADORA2A, CTSS, FLII, TGFB1, ANXA11, PEX13, RELN, WWTR1, KCNQ2, KCNJ11, GLI3, AGTRAP, MAPK9,
CLSPN, SNRPA, GABBR1, CGGBP1, IL11, FOXO3, NONO, RBM24, HTR1D, ADRA1A, PTEN, PRKACA, INSL3, GHRL, RAD51, SERPINF1, PHB1, SIRPG, EPS15, EVC, PLCB3, NR5A2, APOA1, ALOX15, TYRO3,
ITGAV, ITPKB, SPPL2A, KITLG, IRF1, SPCS1, PDYN, CDC25B, CDK5, CD14, CIP2A, AQP5, ARMS2, HTR3A, SGK1, CCKBR, TNFRSF25, GAB1, IRS4, STIM1, CGB3, DKK1, LEPR, SELPLG, SFPQ,
VEGFC, FEN1, FGFR2, AVP, EFEMP1, KLK4, PPARG, BRAF, PAX5, HLA-A, MMP9, FBXL20, PCDHA2, TMEM106B, GORASP1, ILK, PIP5K1C, PIM1, DNAJB6, NR1H2, HRH1, VCAM1, SMAD3, PAK1, MMUT,
WFDC2, MPO, HTR6, TGFBR2, MAVS, TGFB1I1, FHOD1, SCAMP5, EFNA5, FTO, SMARCA5, VAV1, AGTR1, ZBTB16, FIZ1, DYNLL1, GABRB1, RGS2, TNFRSF14, SLC6A4, TP53BP1, EZR, RAB4A, RAP1GDS1, P4HTM,
RAC1, IL25, CEBPD, HFE, SPHK1, ORAI1, PIN1, LDLR, USP16, RAB11A, ATP2B4, PIK3CA, EIF5A, STAB1, HTR1A, BDKRB2, CCN5, CBL, RASGRP1, TNFRSF6B, ATAD5, CR2, IL10RB, DAPK1, SOD1,
NR1H3, CHI3L1, MMP13, AP1M1, MCC, RXRA, PI4KA, MICA, IL4, GRK2, IL1B, NEK9, CD1D, LRP6, PIGR, PTK6, F3, ATP1B1, DDIT3, PDGFRB, BUB1, CD274, SCUBE2, GIPC3, NFKBIA,
RUNX3, WSB2, PON2, CXADR, MIR361, TGFBI, SFRP1, APOD, THAP7, IRF7, HLA-B, TRA, RGMA, BPI, KDM3A, PPP1CA, IL1A, WDR33, EPCAM, GATA1, SH2D4A, DOK3, IGF1, MMP1, MYD88,
ABL1, PWP1, ELOVL5, TRAF5, PRKAA1, SORBS2, NEDD9, IRF6, GRN, GLUD1, PIK3CB, MPL, ITGA2B, VIPR1, PTGER4, PSCA, CLU, AGER, PRKN, SMG1, PRKDC, SFTPD, NDP, COMT, P2RX7,
NFATC2, ITGB5, PEX5, GNAQ, ATP6AP2, GIT1, LGI1, FLI1, ACE, PEX26, AXL, CTNND2, DUSP1, GPR15, MYO15A, TTN, ARAP1, MIR203A, CCL26, WWOX, ALOX12B, NETO2, IL6, COX19, PARL,
CSF2RA, APBB1, HBP1, CXCR4, BAG1, RHOV, ETS2, CHST10, SLC8A3, S1PR3, NES, ANG, PDGFD, CUX1, KLRK1, ESRRG, CADM1, IRF9, TAGAP, LTB4R2, MMP24, PSEN1, TGFBR1, GAB2, CHRM1,
BMP6, MSH3, TNFAIP8, APOE, IHH, CCT7, OPRL1, IRAK1, NR1I2, ALOXE3, OAS1, MAOB, ADRA2C, UBR1, RIN1, IL24, SLC13A3, CCN4, PML, PDIA3, IL15, GH1, CHEK1, SEC62, CPT2,
DLK1, FGF9, TMPRSS2, CDK1, GYS1, PLAU, SLC29A1, LIFR, IL15RA, ATP2B2, CASP1, DIO2, CYSLTR1, IGH, SPN, TMSB10, CTSK, MMP2, IL12RB2, GNRHR, ABCA1, PFKFB2, CCL15, THAP1, HNRNPD,
TBKBP1, DNTTIP1, NKX2-3, PRKCB, HRAS, P2RX1, HLA-C, RPS6, FLT1, HMGB1, CAMP, CLDN1, DOCK2, TRIM25, RAN, MCRS1, FSHR, FER, SLC17A6, TOP2A, FIS1, VCP, CCM2, SRC, TRAF2,
PTPN6, RPS6KB1, KLRB1, HBA2, TAL1, IFNB1, GNAI1, H2BC8, IKBKG, SNAP23, DEAF1, NR3C2, PBX1, PTTG1, SLC2A9, NF1, SFTPB, EMD, ARVCF, FCER2, SKP2, IKBKB, BRD7, GPC1, ADAR,
YWHAE, KLK8, RAP1B, NBN, CSNK2A1, AQP3, HK2, SEL1L, ALK, PDK2, TYROBP, IVL, DDX5, CEBPB, GABRG2, CCR1, CD47, ARF6, VRK2, IL1RAP, SGK3, CCDC38, MACROD1, CERS2, TANK,
HMGA2, BID, PDCD1, LGALS1, EDN1, CREBBP, CLDN6, SLC6A2, FGA, RARB, FOXE1, FANCD2, LCK, DELEC1, FOLH1, PGR, SLC12A4, NOTCH2, DVL2, SCP2, ESR1, MDC1, IFNA2, SORBS1, CCL2,
FCRLA, MAGEL2, CASP8AP2, B4GALT1, ABCA3, MCHR1, KCNJ2, IL2, RAPGEF3, XDH, HSF1, TNFSF11, MAPK8, TP63, VDR, VWF, CD48, IL18
